Organism: Mus musculus
Source: miEAA, GO Annotations indirect mature

microRNAs (21):
mmu-miR-1b-3p mmu-miR-877-5p mmu-miR-124-3p mmu-miR-181a-5p mmu-miR-150-5p mmu-miR-1934-5p mmu-miR-541-5p mmu-miR-129-5p mmu-miR-1843b-5p mmu-miR-29a-3p mmu-miR-24-3p mmu-miR-5127 mmu-miR-3057-5p mmu-miR-5110 mmu-miR-9-5p mmu-miR-17-5p mmu-miR-1898 mmu-miR-1897-5p mmu-miR-29b-3p mmu-let-7b-5p mmu-miR-15a-5p

microRNA set: collagen type IV trimer (GO:0005587)
